positive regulation of lung ciliated cell differentiation
Sus scrofa, Gene Ontology annotations

Any process that activates or increases the frequency, rate or extent of lung ciliated cell differentiation.

Identifier: GO:1901248
Synonyms: up regulation of lung ciliated cell differentiation; up-regulation of lung ciliated cell differentiation; upregulation of lung ciliated cell differentiation
Parent terms: is a positive regulation of epithelial cell differentiation; is a positive regulation of multicellular organismal process; is a regulation of lung ciliated cell differentiation
Regulates: positively regulates lung ciliated cell differentiation
Aspect: biological process
Evidence codes: IEA electronic annotation; ISS sequence or structural similarity

Genes annotated directly (3):
- FOXJ1 (forkhead box J1): involved in, IEA
- TP73 (tumor protein p73): involved in, IEA
- WFDC2 (WAP four-disulfide core domain 2): involved in, ISS
